Smad4 (SMAD family member 4) (part 4 of 4)
Mus musculus, TFLink, small- and large-scale evidence

Targets, continued:
Zswim1, Zswim2, Zswim3, Zswim4, Zswim5, Zswim6, Zswim7, Zswim8, Zswim9, Zw10, Zwilch, Zwint, Zxdc, Zyx, Zzef1, Zzz3
